cilnidipine
Homo sapiens, DSigDB

Evidence: text mining of abstracts

Genes named with it (3):
- CACNA1S (calcium voltage-gated channel subunit alpha1 S): PMID 22336632, 23537646, 22210395, 23378956, 21989861, 20337636
- ALB (albumin): PMID 20701401, 22336632, 20515573, 24843653, 21649534, 23935398
- AGT (angiotensinogen): PMID 21293118, 20922532, 23190689, 21989861, 20625317, 20411599
